Gene set: abnormal foot pad morphology
Species: Mus musculus (genes given as human orthologs)
Database: Harmonizome dataset MPO Gene-Phenotype Associations
Description: any structural anomaly of the body of fat on the foot (Mammalian Phenotype Ontology, MP_0000574)
Link: http://www.informatics.jax.org/searches/Phat.cgi?id=MP:0000574
Set type: phenotype
Association: gene-phenotype associations from phenotyping studies of knockout mice
Measurement: association by various assays depending on phenotype

Genes (18):
CTNNB1, EGFR, EN1, ERRFI1, GNA11, GNAQ, KRT10, KRT2, KRT9, MDM2, MDM4, PLCG2, PTCH1, RPL27A, RPS19, RPS20, SYK, TP53
